Waardenburg syndrome type 3
Drosophila melanogaster, Alliance of Genome Resources disease annotations

A Waardenburg syndrome characterized by upper limb anomalies, congenital hearing loss, dystopia canthorum and pigmentation anomalies of eyes, hair, and skin that has material basis in heterozygous or homozygous mutation in the PAX3 gene on chromosome 2q36.

Identifier: DOID:0110949
Synonyms: Klein Waardenburg syndrome; Waardenburg syndrome, type III; Waardenburg syndrome with upper limb anomalies; WS3
Parent terms: is a Waardenburg syndrome
Evidence codes: IEA electronic annotation

Associated genes (3):
- gsb (gooseberry): implicated via orthology, IEA based on PAX3 (Hsa), Pax3 (Mmu)
- gsb-n (gooseberry-neuro): implicated via orthology, IEA based on PAX3 (Hsa), Pax3 (Mmu)
- prd (paired): implicated via orthology, IEA based on PAX3 (Hsa), Pax3 (Mmu)
